# mitochondrial transmembrane transport

Organism: Candidozyma auris
Source: Gene Ontology annotations
Aspect: biological process
Evidence codes: IEA electronic annotation

The process in which a solute is transported from one side of a membrane to the other into, out of or within a mitochondrion.

Genes annotated directly (1):
- B9J08_003699: acts upstream of or within, IEA

Further genes annotated to more specific terms (1):
CJI97_000976

Identifier: GO:1990542
Parent terms: is a mitochondrial transport; is a transmembrane transport
Child terms with annotated genes: import into the mitochondrion (1)
